Transcription factor: ZNF865 (zinc finger protein 865)
Species: Homo sapiens
Database: ChEA3 tissue library, muscle
Content: genes co-expressed with the factor in samples of this tissue

Co-expressed genes (300):
ATP5F1D, MAP2K7, ZNF358, ZNF579, ZNF784, CTDNEP1, FBRSL1, CPTP, USF2, SLC2A4RG, TBX1, ZNF524, COX6A2, MAP3K10, TBC1D17, DVL1, FXYD1, RSAD1, SDR39U1, FASTK, MAF1, DECR2, GTPBP6, MYPOP, QDPR,
TLE5, CUEDC1, REPIN1, D2HGDH, PPP1R1A, MIB2, HEXD, SPATA2, SPSB3, DENND4B, SP2, SIRT3, SOX18, CDK11B, GDF1, SCN1B, CACNG6, LBX1, MACROD1, ZNF853, MRPL38, DYNLL2, ARX, GAMT, FAM50B,
PLCD3, KBTBD13, MOB2, NPEPL1, SH2B2, PWWP2B, TMEM143, ASB10, SMDT1, HSF1, CARM1, MDH2, PROB1, PTP4A3, LRRC14B, DYRK1B, CBX7, FOXO4, FHOD1, C6orf136, CNKSR1, HSPB6, PCIF1, TLE2, ENDOG,
ZNF672, ECH1, DMTN, CRAT, VPS4A, DNAJC4, ATG4D, LRRC20, TCF15, CHCHD10, FRS3, FAM89B, PDE4A, DEXI, TESK1, ALKBH7, NOL3, EMC6, ARAF, NLRX1, ORAI1, MEF2D, RNF10, MAP2K2, TMEM52,
PPM1J, ASB16, SLC35A4, AURKAIP1, PLPP7, PMVK, ACADS, TMEM201, PRSS56, MRPS24, AKT1S1, CHMP6, MED25, MESP1, SEMA6C, ZNF787, IRF2BP1, DHPS, SHARPIN, UCKL1, EEFSEC, STBD1, NKAIN1, ZNRF1, DBNDD2,
RTN2, RILP, COX5A, UBALD2, PRICKLE3, KLHL38, FBXW4, ECI1, CCDC106, WDTC1, GSK3A, CMBL, CHRNA10, MRPL12, PTGES2, CLUH, CLYBL, SSU72, BAG1, ACADVL, EEF1A2, RGMA, ZER1, NFIX, DUSP26,
FHL3, CITED4, HDAC11, NTF4, ALDH4A1, RXRA, METTL25B, LSM10, NUDT8, MN1, UBAC1, SYPL2, TOLLIP, PGP, GSTM4, LDHD, STK11, ADSS1, ULK1, NDUFS2, GRK2, MTARC2, CCDC97, CIMAP1D, NFIC,
KANK3, WDR62, SLC25A11, MAOB, MRPL34, PNPLA2, UBL7, IMPA2, PDK2, JSRP1, PNMT, SLC6A8, TRIM7, BCL7B, TAF6L, HOXC9, SBK1, NDUFV1, FIZ1, MAMSTR, HADH, NFATC1, FUZ, CACNG1, TAFAZZIN,
ANKRD9, HOXC10, NATD1, GOT2, DBNDD1, HIRIP3, PANK4, MPND, FBXW5, MRPL2, BORCS6, FITM1, TEF, MCRIP2, ST3GAL3, PEX5, CERS1, S100A1, PSMF1, GPT, POLL, CBFA2T3, GPIHBP1, KEAP1, CDNF,
NR1H2, ACHE, LMO1, VAMP2, SLC29A2, ACOT2, UBE2B, NEURL1, KCTD2, KCNA7, ILRUN, ACO2, MED24, UBXN1, MVB12B, THAP7, TFEB, C19orf47, CA4, NT5M, ESRRA, PRKACA, TADA2B, TMEM94, PPP1R16A,
HIF1AN, STK25, C16orf86, TUSC2, NDUFS8, RASA4B, MRPL41, CNPPD1, TMEM150A, NHERF2, PERM1, RASA4, ASB12, TRIM50, RNPEPL1, RAMP1, INTS11, AVPR2, CAMK2B, CAMTA2, RPP25L, CLPP, RP11-599B13.6, EN1, TMOD4,
ZNF517, CFAP46, KCNJ12, RMND5B, PHYH, SAMM50, SYNPO, USP2, FO538757.1, RASD2, IPO13, IKZF4, SLC33A2, VEGFB, RBM38, PLAAT1, UPK3A, FAAH, UBQLN4, SHISA4, MT-ND3, DNAJB6, BCKDHA, RNF208, TMEM11
